# abnormal motile cilium physiology

Organism: Mus musculus
Source: Mouse Genome Informatics, Mammalian Phenotype annotations of single-gene genotypes

any functional anomaly of a cilium which has a variable arrangement of axonemal microtubules, contains molecular motors, and beats with a characteristic whip-like pattern that promotes cell motility or transport of fluids and other cells across a cell surface; motile cilia are typically found in multiple copies on epithelial cells that line the lumenal ducts of various tissues and may also function as sensory organelles

Genes whose perturbation gives this phenotype (3):
- Bbof1 (basal body orientation factor 1): Bbof1<em1Liwe>/Bbof1<em1Liwe> PMID:37494937
- Cnbd2 (cyclic nucleotide binding domain containing 2): Cnbd2<tm1Dwac>/Cnbd2<tm1Dwac> PMID:24339785
- Dnai1 (dynein axonemal intermediate chain 1): Dnai1<b2b284Clo>/Dnai1<b2b284Clo> PMID:24306492

Further genes annotated to more specific terms (54):
Zmynd10, Foxj1, Cfap45, Ak7, Ttll1, Pcsk5, Dnaaf4, b2b1929Clo, Daw1, Mks1, Cntrl, b2b227Clo, Tekt2, Ccdc39, Ift46, Odad4, Spag17, Drc4, Arl6, Pierce2, Dnaaf2, Dnaaf3, Nme7, b2b1700Clo, Dnaaf11,
Dnah11, Cfap54, Clxn, Ulk4, Hoatz, Ciroz, Pierce1, Kif3a, Ap1b1, Ropn1l, b2b1146Clo, Odad2, Rsph9, Hydin, Odad3, Dnai2, Ak9, Cimap3, Efhc1, Spef2, Bicc1, Noto, b2b2059Clo, Dnah5, Pdcd6ip,
Ift38, Dnaaf5, Invs, Drc1

Identifier: MP:0013209
Synonyms: abnormal microtubule-based flagellum physiology; abnormal motile cilia physiology; abnormal motile secondary cilium physiology
Parent terms: is a abnormal cilium physiology
Child terms with annotated genes: abnormal motile primary cilium physiology (15); abnormal respiratory motile cilium physiology (35); abnormal ependyma motile cilium physiology (18)
